Organism: Homo sapiens
Source: miEAA, miRPathDB GO Biological process mature

microRNAs (8):
hsa-miR-20b-5p, hsa-miR-106b-5p, hsa-miR-148a-3p, hsa-miR-296-5p, hsa-miR-152-3p, hsa-miR-93-5p, hsa-miR-19a-3p, hsa-miR-130a-3p

microRNA set: endosomal transport
